# regulation of protein targeting to membrane

Organism: Gallus gallus
Source: Gene Ontology annotations
Aspect: biological process
Evidence codes: IEA electronic annotation

Any process that modulates the frequency, rate or extent of the process of directing proteins towards a membrane, usually using signals contained within the protein.

Genes annotated directly (1):
- ITGB1BP1 (integrin subunit beta 1 binding protein 1): involved in, IEA

Further genes annotated to more specific terms (15):
- C2CD5 (C2 calcium dependent domain containing 5)
- CEMIP (cell migration inducing hyaluronan binding protein)
- CHP1 (calcineurin like EF-hand protein 1)
- CIB1 (calcium and integrin binding family member 1)
- DMTN (dematin actin binding protein)
- ERBB2 (erb-b2 receptor tyrosine kinase 2)
- FYN (FYN proto-oncogene, Src family tyrosine kinase)
- HRAS (HRas proto-oncogene, GTPase)
- INPP5K (inositol polyphosphate-5-phosphatase K)
- KCNB1 (potassium voltage-gated channel subfamily B member 1)
- LOC101750560 (uncharacterized LOC101750560)
- MFF (mitochondrial fission factor)
- MIEF1 (mitochondrial elongation factor 1)
- MIEF2 (mitochondrial elongation factor 2)
- STOM (stomatin)

Identifier: GO:0090313
Parent terms: is a regulation of cellular localization; is a regulation of protein targeting
Regulates: regulates protein targeting to membrane
Child terms with annotated genes: positive regulation of protein targeting to membrane (14); negative regulation of protein targeting to membrane (3)
